Organism: Homo sapiens
Source: DisGeNET, all sources
Class: Neoplastic Process

Score 0.1 to 0.3 (1):
- TP53 (tumor protein p53)

Score below 0.1, mostly text-mined (5):
- CDKN2A (cyclin dependent kinase inhibitor 2A)
- H3P10 (H3 histone pseudogene 10)
- CCNE1 (cyclin E1)
- ESR1 (estrogen receptor 1)
- PGR (progesterone receptor)

Disease: Serous Endometrial Intraepithelial Carcinoma
UMLS: C1516857
